# meiotic cohesin complex

Organism: Drosophila melanogaster
Source: Gene Ontology annotations
Aspect: cellular component
Evidence codes: NAS non-traceable author statement

A cohesin complex that mediates sister chromatid cohesion during meiosis; has a subunit composition distinct from that of the mitotic cohesin complex.

Genes annotated directly (7):
- c(2)M (crossover suppressor on 2 of Manheim): part of, NAS PMID:27291057
- SA1 (Stromalin 1): part of, NAS PMID:27291057; NAS PMID:30454648
- SMC1 (Structural maintenance of chromosomes 1): part of, NAS PMID:27291057; NAS PMID:30454648
- SMC3 (Structural maintenance of chromosomes 3): part of, NAS PMID:27291057; NAS PMID:30454648
- solo (sisters on the loose): part of, NAS PMID:27291057
- sunn (sisters unbound): part of, NAS PMID:27291057
- vtd (verthandi): part of, NAS PMID:30454648

Identifier: GO:0030893
Parent terms: is a cohesin complex
